# 19893615-Table5

Organism: Homo sapiens
Source: Harmonizome dataset GeneSigDB Published Gene Signatures
Set type: PubMedID
Association: gene-PubMedID associations by PubMedID of publication reporting gene signature
Measurement: association by data aggregation

Genes (101):
DCXR, HNRNPA3, ABCC3, SCEL, HSD17B6, SLPI, PDGFRL, APOD, PSAT1, FAM111A, ECI1, FCGBP, CITED1, CLDN1, HMGB2, PBXIP1, SEMA4D, MATN2, MFAP3L, GLT8D2, MCOLN1, GJA1, SASH1, CD55, NTRK2,
HBA1, MGAT3, KLK2, TIMP3, S100A4, DPP4, FOXO1, DUS4L, MRPS11, CLGN, TSHR, CDH3, CKS2, COMT, SDHA, ISG20, MAPRE2, APLP2, PRUNE1, CD58, ODAM, ARMCX3, PDLIM1, S100A11, SF3B1,
TIAM1, BID, CFD, MRC2, HLA-C, DEFB1, GALNT7, ALDH1A3, IRF9, MDK, PITPNC1, HEXIM1, SLC4A4, APOE, TESC, DUSP5, ID1, HRK, PLCG2, DEPTOR, NIPAL3, FRMD4B, ITGB7, IGF2BP2, TIMP1,
ESRRG, ZNF76, AHNAK, DIO1, HBB, CRABP1, ST6GALNAC2, RPS6KA5, GFPT2, COL8A2, NOTCH2, CASP10, CAMK2N1, IL11RA, LAMB3, ROR2, PAX8, NRIP1, DOK5, CDH16, F5, CA11, DCN, QPCT, STAT1,
FAM174B

Study: PMID:19893615
Link: http://genesigdb.org/genesigdb/signaturedetail.jsp?signatureId=19893615-Table5
